GOBP_DEOXYRIBOSE_PHOSPHATE_CATABOLIC_PROCESS
Homo sapiens, MSigDB 2026.2.Hs, GO biological process

deoxyribose phosphate catabolic process

Exact source: GO:0046386

Members (34):
ADA, CDA, DCTPP1, DERA, DNPH1, DPYD, DPYS, DUT, GDA, ITPA, LINC03106, MBD4, NEIL1, NEIL2, NT5C, NT5C1A, NT5C2, NT5C3A, NT5M, NTHL1, NUDT15, NUDT16, NUDT18, OGG1, PNP,
SAMHD1, SMUG1, TDG, TYMP, UNG, UPB1, UPP1, UPP2, XDH
